# positive regulation of transcytosis (GO:1904300)

Organism: Homo sapiens
Source: miEAA, GO Annotations indirect mature

microRNAs (6):
- hsa-miR-1-3p
- hsa-miR-205-5p
- hsa-miR-9-5p
- hsa-miR-545-3p
- hsa-miR-335-5p
- hsa-miR-338-5p
